abnormal conjunctival sac morphology
Mus musculus, Mouse Genome Informatics, Mammalian Phenotype annotations of single-gene genotypes

any structural anomaly of the space bound by the conjunctival membrane between the palpebral and bulbar conjunctiva, into which the lacrimal fluid is secreted; it is a closed space when eye is closed; when eye is open, the sac is open anteriorly through the palpebral fissure (between the eyelids)

Identifier: MP:0013744
Synonyms: abnormal saccus conjunctivalis morphology
Parent terms: is a abnormal anterior eye segment morphology

Genes whose perturbation gives this phenotype (2):
- Adam17 (a disintegrin and metallopeptidase domain 17): Adam17<tm1Imx>/Adam17<tm1Imx> PMID:9812885
- Ppp1r13l (protein phosphatase 1, regulatory subunit 13 like): Ppp1r13l<woe2>/Ppp1r13l<woe2> PMID:22928477
